# negative regulation of hydrolase activity (GO:0051346)

Organism: Danio rerio
Source: FishEnrichr library GO Biological Process 2018
Set type: genes annotated to a Gene Ontology biological process

Genes (23):
- adcyap1a (adenylate cyclase activating polypeptide 1a)
- adcyap1b (adenylate cyclase activating polypeptide 1b)
- atp5if1a (ATP synthase inhibitory factor subunit 1a)
- atp5if1b (ATP synthase inhibitory factor subunit 1b)
- dlg2 (discs large MAGUK scaffold protein 2)
- gchfr (GTP cyclohydrolase I feedback regulator)
- LOC101885790
- plekhf1 (pleckstrin homology and FYVE domain containing 1)
- plekhf2 (pleckstrin homology and FYVE domain containing 2)
- ppifb (peptidylprolyl isomerase Fb)
- ppp1r12a (protein phosphatase 1, regulatory subunit 12A)
- ppp1r12c (protein phosphatase 1, regulatory subunit 12C)
- ppp1r35 (protein phosphatase 1, regulatory subunit 35)
- ppp1r36 (protein phosphatase 1 regulatory subunit 36)
- ppp1r37 (protein phosphatase 1, regulatory subunit 37)
- pxk (PX domain containing serine/threonine kinase)
- sh2d4a (SH2 domain containing 4A)
- sh3bp4a (SH3-domain binding protein 4a)
- snx16 (sorting nexin 16)
- uri1 (URI1 prefoldin like chaperone)
- zgc:100829 (zgc:100829)
- zgc:92242 (zgc:92242)
- zmp:0000001167 (zmp:0000001167)
